Organism: Danio rerio
Source: FishEnrichr library Anatomy GeneRIF
Set type: genes linked to the term through PubMed papers that mention both

Genes (23):
arl6ip1, cdkl1, col2a1a, dmd, dtnba, egfl7, foxa2, foxa3, fras1, frem1a, frem1b, frem2a, frem2b, frem3, hapln1a, notch1a, pth1r, pthlha, sulf1, tjp1a, tjp2b, tjp3, twist3

Set: hypochord
